Organism: Gallus gallus
Source: Gene Ontology annotations
Aspect: biological process
Evidence codes: IEA electronic annotation; ISS sequence or structural similarity

Genes annotated directly (1):
- SAT1 (spermidine/spermine N1-acetyltransferase 1): involved in, ISS; IEA

Genes annotated directly: involved in, IEA (5):
SRM, SMS, AZIN1, ODC, AZIN2

Further genes annotated to more specific terms (2):
- PAOX
- AMD1 (adenosylmethionine decarboxylase 1)

GO term: polyamine biosynthetic process
The chemical reactions and pathways resulting in the formation of polyamines, any organic compound containing two or more amino groups.
Identifier: GO:0006596
Synonyms: polyamine anabolism; polyamine biosynthesis; polyamine formation; polyamine synthesis
Parent terms: is a polyamine metabolic process; is a biogenic amine biosynthetic process
Child terms with annotated genes: spermine biosynthetic process (4); spermidine biosynthetic process (3); putrescine biosynthetic process (3)
